Organism: Mus musculus
Source: Enrichr library MGI Mammalian Phenotype Level 4 2024
Set type: genes associated with a phenotype
Resource: http://www.informatics.jax.org/

Genes (25):
Ctsl, Snx11, Lgr4, Ahr, Trpv4, Dsg3, Arl6ip5, Cdkn1a, Il17re, Plec, Abca12, Trpv3, Relb, Cers3, Casp3, Aldh3a2, Cmtm4, Pkp1, Rhbdf2, Smad3, Eppk1, Cdkn2a, TP63, Gab1, Il1rn

Set: Abnormal Keratinocyte Physiology MP:0003453
